microRNA set: MYADM
Species: Homo sapiens
Database: miEAA, miRTarBase mature

microRNAs (103):
- hsa-let-7a-3p
- hsa-let-7b-3p
- hsa-let-7f-1-3p
- hsa-let-7f-2-3p
- hsa-miR-1185-1-3p
- hsa-miR-1185-2-3p
- hsa-miR-1245a
- hsa-miR-1273h-5p
- hsa-miR-1277-5p
- hsa-miR-149-3p
- hsa-miR-182-3p
- hsa-miR-1908-5p
- hsa-miR-190a-3p
- hsa-miR-2276-5p
- hsa-miR-297
- hsa-miR-302b-5p
- hsa-miR-302d-5p
- hsa-miR-3074-3p
- hsa-miR-30b-3p
- hsa-miR-30c-1-3p
- hsa-miR-30c-2-3p
- hsa-miR-3174
- hsa-miR-3187-3p
- hsa-miR-32-3p
- hsa-miR-324-5p
- hsa-miR-329-3p
- hsa-miR-362-3p
- hsa-miR-3663-5p
- hsa-miR-3689a-3p
- hsa-miR-3689b-3p
- hsa-miR-3689c
- hsa-miR-371a-5p
- hsa-miR-371b-5p
- hsa-miR-372-5p
- hsa-miR-373-5p
- hsa-miR-378a-5p
- hsa-miR-3924
- hsa-miR-3941
- hsa-miR-4307
- hsa-miR-4433a-5p
- hsa-miR-4435
- hsa-miR-4454
- hsa-miR-4477b
- hsa-miR-4505
- hsa-miR-455-3p
- hsa-miR-4695-5p
- hsa-miR-4701-5p
- hsa-miR-4707-3p
- hsa-miR-4722-5p
- hsa-miR-4728-5p
- hsa-miR-4729
- hsa-miR-4731-5p
- hsa-miR-4755-3p
- hsa-miR-4775
- hsa-miR-4785
- hsa-miR-4787-5p
- hsa-miR-4789-5p
- hsa-miR-485-5p
- hsa-miR-486-3p
- hsa-miR-495-3p
- hsa-miR-5011-5p
- hsa-miR-519d-5p
- hsa-miR-548s
- hsa-miR-567
- hsa-miR-5688
- hsa-miR-5690
- hsa-miR-570-3p
- hsa-miR-5787
- hsa-miR-588
- hsa-miR-603
- hsa-miR-6083
- hsa-miR-6131
- hsa-miR-616-5p
- hsa-miR-642a-5p
- hsa-miR-6499-3p
- hsa-miR-6513-3p
- hsa-miR-6516-5p
- hsa-miR-663a
- hsa-miR-665
- hsa-miR-6721-5p
- hsa-miR-6779-5p
- hsa-miR-6780a-5p
- hsa-miR-6785-5p
- hsa-miR-6787-5p
- hsa-miR-6788-5p
- hsa-miR-6790-3p
- hsa-miR-6799-5p
- hsa-miR-6821-3p
- hsa-miR-6840-3p
- hsa-miR-6843-3p
- hsa-miR-6848-3p
- hsa-miR-6883-5p
- hsa-miR-6884-5p
- hsa-miR-6892-3p
- hsa-miR-6892-5p
- hsa-miR-7106-5p
- hsa-miR-7856-5p
- hsa-miR-7977
- hsa-miR-8079
- hsa-miR-8485
- hsa-miR-887-5p
- hsa-miR-890
- hsa-miR-98-3p
